Organism: Drosophila melanogaster
Source: Alliance of Genome Resources curated wild-type expression

Genes expressed here (3):
- eve (even skipped): (embryonic stage 15, in situ reporter) PMID:20708593
- Nep4 (Neprilysin 4): (embryonic stage 13, RNA in situ) PMID:19880729; (embryonic stage 13, immunohistochemistry) PMID:19880729; 4 more
- Zasp52 (Z band alternatively spliced PDZ-motif protein 52): (embryonic stage 17, in situ reporter) PMID:23505387; (embryonic stage 16, in situ reporter) PMID:23505387

Further genes annotated to more specific terms (3):
- Ip6k (Inositol hexakisphosphate kinase)
- caps (capricious)
- mtSSB (mitochondrial single stranded DNA-binding protein)

Structure: muscle cell of dorsal oblique muscle 2
Any muscle cell (FBbt:00005074) that is part of some dorsal oblique muscle 2 (FBbt:00059133).
Identifier: FBbt:00110229
Synonyms: DO2 muscle cell
Parent terms: is a dorsal oblique muscle cell; part of dorsal oblique muscle 2
Child terms with annotated genes: muscle cell of A1-7 dorsal oblique muscle 2 (3)
